Organism: Dictyostelium discoideum
Source: Gene Ontology annotations
Aspect: biological process
Evidence codes: IBA biological aspect of ancestor; IEA electronic annotation; ISS sequence or structural similarity

Genes annotated directly (2):
- comG: acts upstream of or within, ISS | involved in, IEA; IBA
- DDB_G0276821: involved in, ISS

Further genes annotated to more specific terms (23):
- adh5 (alcohol dehydrogenase, class 3)
- agxt (alanine-glyoxylate aminotransferase)
- cshA (citrate synthase)
- DDB_G0273017 (isocitrate lyase)
- DDB_G0278107 (pyridoxamine-5'-phosphate:oxygen oxidoreductase)
- DDB_G0280019 (hypothetical protein)
- DDB_G0285969 (DJ-1/ThiJ/PfpI family protein)
- DDB_G0286443 (hypothetical protein)
- DDB_G0288299 (vitamin B6 biosynthesis family protein)
- DDB_G0288305 (SNO glutamine amidotransferase family protein)
- esd (S-formylglutathione hydrolase)
- gloA (glyoxylase I)
- gloB1 (beta-lactamase domain-containing protein)
- gloB2 (beta-lactamase domain-containing protein)
- gltA (citrate synthase)
- masA (malate synthase)
- masB (malate synthase)
- PFP1 (DJ-1/ThiJ/PfpI family protein)
- pykA (pyridoxal kinase)
- rpe (ribulose phosphate 3-epimerase)
- rpiA (ribose-5-phosphate isomerase)
- tal (hypothetical protein)
- tpiA (triose phosphate isomerase)

GO term: aldehyde metabolic process
The chemical reactions and pathways involving aldehydes, any organic compound with the formula R-CH=O, as carried out by individual cells.
Identifier: GO:0006081
Synonyms: aldehyde metabolism; alkanal metabolic process; alkanal metabolism
Parent terms: is a metabolic process
Child terms with annotated genes: methylglyoxal metabolic process (7); glyceraldehyde-3-phosphate metabolic process (4); pyridoxal 5'-phosphate metabolic process (4); aldehyde biosynthetic process (5); aldehyde catabolic process (10); formaldehyde metabolic process (2); glyoxylate metabolic process (6)
